Organism: Homo sapiens
Source: Harmonizome dataset HMDB Metabolites of Enzymes
Set type: metabolite
Association: protein-metabolite associations by manual literature curation
Measurement: association by literature curation

Genes (34):
APOA1 APOA4 APOA5 APOB APOC3 APOE CD36 CEL CES1 CETP CPT1A CPT1B CPT2 DGAT1 DGAT2 LIPA LIPC LIPE LIPF LIPG LPL MGLL MOGAT1 MOGAT2 MOGAT3
MTTP P4HB PLB1 PNLIP PNLIPRP1 PNLIPRP2 PNPLA3 PNPLA4 SLC27A1

Gene set: TG(20:3n6/20:5(5Z,8Z,11Z,14Z,17Z)/20:4(5Z,8Z,11Z,14Z))
Link: http://www.hmdb.ca/metabolites/HMDB53966
